Organism: Homo sapiens
Source: ChEA3 tissue library, colon
Content: genes co-expressed with the factor in samples of this tissue

Co-expressed genes (300):
EBLN1, CTSV, STRA8, SBSN, LAMA3, IL17C, USP17L1, LYPD3, USP17L4, GAST, ARC, RDH8, LAMC2, SRXN1, TIMP1, CYSRT1, RP11-1195F20.7, VGF, GATAD2A, ODC1, KLHL21, AREG, KCTD5, CGB8, ATP5MC1P1,
CGB5, CLU, CCK, SPAG9, GCLC, SDC4, RNF224, PORCN, KLHL40, TUBB2A, GOLGA8CP, TCEA1P1, SGMS2, RAET1L, SOX8, TMEM41B, USP9X, LGALS7B, HOMER1, TYW1B, ELK2BP, OSGIN2, CXorf51A, ZKSCAN5, HOMER2P2,
RMC1, H1-6, RP11-466G12.2, TUBB2BP1, KRT27, C7orf33, LRWD1, BAIAP2, TNFSF9, PGPEP1L, IFRD1, TMPRSS9, GCK, FAM220A, AGTPBP1, SERPINB1, ZNF212, RGS9BP, SMIM21, ACTBL2, ADPRHL1, MAFA, KIDINS220, GGTA2P, UBE4A,
RP11-114H24.2, WNT9A, POR, RP5-850E9.3, TMEM270, CCDC87, GPRIN1, CEND1, DDIT3, SRP54, PARD6B, TUBB3, RPLP0P2, GPATCH11, PIGH, TCHHL1, KLC3, RP11-218E15.1, AC008265.2, RP11-465B22.3, SBNO1, SIRT1, MKNK2, RABEP1, SUN1,
CLBA1, FGF22, PITRM1, ELOVL3, LHB, CGB3, LMNA, SAR1A, ZNF165, ZNF860, CAMSAP1, KIF3A, LSG1, SGPP1, CBARP, HEATR5A, CTSB, GOLGA2P6, RCOR1, SAXO2, IL15, LRRC20, SFR1, ATP6V1D, GCC1,
CTB-60B18.6, ASNSP1, MED20, MARK3, BIRC3, CRYBA4, PRDX1, PNPLA8, RP11-298A10.1, CASTOR2, SOAT1, ASNS, CD164L2, TSNAX, DNAJC6, SQSTM1, MOAP1, GCNA, WDR47, PPM1J, PTPN1, MICU1, SDE2, SAMD15, WIPI2,
CATSPERQ, RNF20, YKT6, ZNF815P, SNRNP48, TXNRD1, ING1, RARS1, SPEF1, ZNF77, STX1A, ANXA1, STEEP1, ULBP1, CDK5, IER3, SETD3, GAGE2E, FBXO33, RIPK4, C19orf81, TOX4, HABP4, KLF14, PPFIA1,
SLC25A4, RABGEF1, ADAM17, ACTRT2, ZNF473, ITGA6, TUBA3E, FAM222A, RFPL4B, AC130360.7, ASMTL, TRIM35, TFIP11, TRAPPC6B, ASB6, PURG, TNFRSF10B, ARMC1, AP2A1, ZNF277, SEPTIN10, OSBPL8, EXOC8, SLC39A14, STYX,
ARL8B, AXIN1, DNAJC1, CLIP2, HOMER2P1, SNIP1, DCLK1, LAMB3, PITHD1, PLA2G15, TPT1, GCDH, CCDC126, EFR3B, ATG16L1, KPNA4, CTD-3187F8.7, SMARCD3, TMEM198, ACTG1, SLC39A9, ACAP2, PLAA, FSTL4, CDC14B,
ZSCAN21, SLC5A3, CICP23, ELOVL7, TUFT1, TRIM23, SENP5, MFSD12, UAP1, NUP98, CEP131, HOXA1, TSPAN17, CCNB3, TAAR6, DISP3, ARL13B, ZNF890P, POLR2B, HRNR, SLC9A3P2, BAG4, H1-1, GRHL1, TBCCD1,
IZUMO4, ALKBH5, TPPP, MATCAP2, PRPF4, PUDPP2, RP11-863K10.4, CDH15, AL590763.5, ELOF1, ZNF184, PAQR5, TPI1P2, C19orf73, PPL, DYRK3, ESS2, EIF2S1, AHNAK2, H2BC1, UBE3C, PDPK1, SND1, CTC-344H19.6, SERPINI1,
RNF40, GJB2, CCDC110, VPS37A, MEMO1P1, ZNF17, VPS37D, RNF216, DUSP2, ANXA2, BAG5, PGM2L1, AK3P3, KRTAP3-2, ZNF878, ALS2, RIPK1, RP11-1137G4.4, MFAP3L, AMN1, NPR2, KPNA7, PACC1, AC138035.3, ASTL

Transcription factor: ZSCAN5B (zinc finger and SCAN domain containing 5B)
